ZNF530 (zinc finger protein 530)
Homo sapiens, ChEA3 tissue library, endocrine glands

Content: genes co-expressed with the factor in samples of this tissue

Co-expressed genes (300):
INTS4P2, RHOQP1, IL23R, ZNF433, ZNF44, XRCC2, OBP2A, HACD2, RP11-288K12.1, EZH2, ZNF887P, MAGEA12, RCOR1, SRPK2, GPR3, NCR3LG1, CD160, CDC25A, HBS1L, PHB1P15, MCM7, SUCLA2P2, RBL1, FAM111B, VMA21,
SOCS4, RP4-814D15.1, MAGEA1, AC073091.2, RP11-30H9.1, RP11-272L13.4, IFRD1, KRT18P54, MAGEC2, SHOX2, TET1P1, DTL, RP11-959I15.1, TAF9, ZNF625-ZNF20, NUP58, SDCBP, ZNF367, HRK, ZNF627, RP11-1070B7.2, ZNF324, HELLS, GPNMB, RALGAPA1P1,
MYH13, DYRK3, AMD1, CHD1, ZNF317, CFHR3, MTND4P32, PTGS2, MAGEA2B, ATAD2, YWHAG, C4orf46, TMEM38B, RAB8B, RBM24, CXADR, GNG12, FANCB, CDKN2AIP, ADCY10, RP3-407E4.4, NAA30, E2F1, CSAG1, ZNF441,
MCM10, RP11-39C10.1, GCNT1P2, MAD2L2, VCX3A, SLF1, KLHL26, MAGEA9B, MTCYBP32, ALKBH1, RAD17P2, MAGEA2, RPL7P25, ZBTB34, ZBTB11, HDGFL1, ZNF680P1, NUP153, MTPN, RPL7L1P3, EIF5A2, LCORL, XRCC3, ARRDC4, THAP12P3,
PVR, MAGEA10, CTD-2561J22.2, MKLN1, HMGB1P14, C8orf34, RP11-330M2.4, BAG4, RPL21P121, MAGEA3, GAPVD1, DUTP2, CYCS, RP11-272L13.2, ARL5B, CDK2, ODC1, CTBP2P8, YES1, RNF138, HASPIN, ATAD5, MMP16, PAGE2, SEPTIN7P6,
MTND5P26, AC004980.10, TICRR, RP11-235P11.1, CD70, SLC19A2, STRIP2, DNAJC2, RP13-1056D16.2, ZNF620, SLC16A1, OR2L1P, NAMPTP1, H4C14, LAMP2, MRPS18BP2, ZNF35, CCNE2, MARCKS, RP11-225N10.3, KLHL15, ONECUT2, LSMEM1, HES4, NEU1,
GAS2L3, OTOGL, RHEB, ZNF451, WDR76, EREG, PTGER2, DSCR4, ARF1P3, ATP6V1A, ZNF695, FERMT2, PDE12, MDFIC, ZNF844, RP11-102M11.1, VDAC1P12, PTAR1, PNP, OCLM, HNRNPA1P29, NPAT, KRTAP19-1, FRAT2, H2AC15,
VCX3B, PI4K2A, RRAGD, SERPINB2, KIF24, TFRC, COX7B2, RP11-673E1.3, ZSCAN22, B3GNT5, RP11-406H23.5, RP11-347C18.1, HIF1A, OR2L8, NUFIP2, PHTF2, AKAP9, KPNA4, AC002075.3, CEND1, PPM1AP1, USP36, ZNF878, RPL23AP30, BRI3,
CRYZP1, RP11-335E8.1, TLCD3A, BAZ1B, EXOG, DBF4P1, ZFYVE1, ISL2, SAMD8, RP11-403B2.10, LBP, COX6A1P2, SEPTIN7P1, RP11-606P2.1, MTATP6P19, ZNF14, PWWP2A, PNPLA8, CDC6, CXCL2, NDUFB8P1, VGF, RPL7AP65, CTD-2540L5.9, NF1P4,
H2AC16, GOLT1B, ARRDC3, ULBP3, ACSL4, RP11-753G20.2, SGPP1, RP3-406C18.2, EGFL6, RASAL2, CEP152, EPHA5, WDR49, IER3IP1, BP-21201H5.1, HSPA14, FBXO33, GNAT3, FSTL5, FANCA, RP11-1012A1.7, H4C4, SPDYE16, POLR3D, OR52E5,
SAR1A, RBM15, PAICSP1, EFL1P2, CELF1, PNRC2, RP11-18B3.2, FAM90A17, PRL, E2F3, TIPARP, LSG1, HBP1, PLD6, RLF, PPP1R3C, SLBP, PDHA1P1, ELL, KCNG3, CDC23, RP1-106C24.1, RRN3, H2BP1, RP11-259G18.2,
AL590235.1, NCAPG2, OR52E6, SCML1, CTDSPL2, SLC6A8, GNL2, ZNF700, AC009541.1, CTD-2269E23.2, VCPKMT, PAGE5, CDK6, SLC32A1, M6PR, RP11-560A7.1, DNTTIP2, TRPC4, SRFBP1, VAPA, ARHGAP5, RP11-1070B7.3, CTB-152G17.5, ATP6V1D, GRPEL2
